# BIOCARTA_FOSB_PATHWAY

Organism: Homo sapiens
Source: MSigDB 2026.2.Hs, BioCarta pathways

FOSB gene expression and drug abuse

Members (5):
- GRIA2 (glutamate ionotropic receptor AMPA type subunit 2)
- JUND (JunD proto-oncogene, AP-1 transcription factor subunit)
- FOSB (FosB proto-oncogene, AP-1 transcription factor subunit)
- PPP1R1B (protein phosphatase 1 regulatory inhibitor subunit 1B)
- CDK5 (cyclin dependent kinase 5)
